Gene set: PANC0504 PANCREAS
Species: Homo sapiens
Database: Enrichr library Cancer Cell Line Encyclopedia
Set type: genes highly expressed in a cancer cell line relative to other lines
Resource: https://portals.broadinstitute.org/ccle/home

Genes (87):
MMEL1, SULT2B1, TSNARE1, ERN2, ZNF488, CLIC5, PSCA, PADI1, CAPN9, CCN6, TNNI2, INSC, MYRF, MUC4, BCAS1, GSDMB, ITGB4, PKD1L2, C4BPB, BTBD16, MUC5AC, CTSE, LY6D, SCEL, PRDM14,
ESAM, SYT8, VSIG1, LRRC66, DHRS9, MYL2, FFAR4, KCP, ANXA10, KLK10, RP1, EPS8L1, TCN1, TXK, GABRP, IL1RN, PLA2G10, DNM2, PDE4C, NPFFR2, MUC16, VSIG2, SMIM5, TFF2, GJC2,
VWA1, SLC26A9, CLDN18, CYP3A5, LOC100507054, ITPK1-AS1, SLC4A11, RNASE1, FER1L4, SH2D1B, FPR1, BHLHE41, ALOX5, FUT3, MUCL3, HYAL1, SLC6A14, SPRR1B, SMPD3, FA2H, LOC100130502, SFTPA2, IL33R, PRSS1, ADAM8,
A2ML1, PTPRH, NOXO1, SFTA2, FAXDC2, SLC44A4, UPK3B, XK, A4GALT, PIK3C2G, CST2, DTX2P1-UPK3BP1-PMS2P11
